RMFL
Caenorhabditis elegans, WormBase anatomy annotations

Ring motor neuron/interneuron

Identifier: WBbt:0005019
Parent terms: is a head neuron; is a RMF; part of ventral ganglion (ant)

Genes expressed here (10):
- C35E7.11 (Glutamic acid-rich protein-like): WBPaper00024994
- cho-1 (High-affinity choline transporter 1): WBPaper00049020
- lgc-38 (Gamma-aminobutyric acid receptor subunit beta): WBPaper00050266
- lim-4 (LIM/homeobox protein lim-4): WBPaper00060123; WBPaper00060815
- lin-41 (Protein lin-41): WBPaper00061922
- mpz-1 (PDZ domain-containing protein): WBPaper00028370
- ser-1 (G-protein coupled receptors family 1 profile domain-containing protein): WBPaper00028370
- unc-17 (Vesicular acetylcholine transporter unc-17): WBPaper00049020
- unc-42 (Homeobox protein unc-42): WBPaper00060123; WBPaper00060815; WBPaper00061549
- zag-1 (Zinc finger E-box-binding homeobox protein zag-1): WBPaper00055360; WBPaper00060123

Genes expressed here: WBPaper00060123 (15):
- ceh-100 (Homeobox domain-containing protein)
- ceh-21 (Homeobox protein ceh-21)
- ceh-27 (Homeobox domain-containing protein)
- ceh-30 (Homeobox protein ceh-30)
- ceh-38 (Homeobox protein ceh-38;One cut domain family member)
- ceh-39 (Homeobox protein ceh-39)
- ceh-41 (Homeobox domain-containing protein)
- ceh-44 (Homeobox protein cut-like ceh-44)
- ceh-48 (One cut domain family member)
- ceh-58 (Homeobox domain-containing protein)
- ceh-74 (Homeobox domain-containing protein)
- ceh-82 (Homeobox domain-containing protein)
- ceh-88 (Homeobox domain-containing protein)
- ceh-89 (Homeodomain-only protein)
- cog-1 (Homeobox domain-containing protein)

Genes expressed here: WBPaper00060815 (4):
dop-2, dop-6, flp-12, glr-1
